# absent floor plate

Organism: Mus musculus
Source: Mouse Genome Informatics, Mammalian Phenotype annotations of single-gene genotypes

absence of the specialized glial structure (non-neuronal cells) situated at the ventral midline of the embryonic neural tube; this structure spans the anteroposterior axis from the midbrain to the tail regions, separating the left and right basal plates of the developing neural tube, and serves as an organizer to ventralize tissues in the embryo as well as to guide neuronal positioning and differentiation along the dorsoventral axis of the neural tube

Genes whose perturbation gives this phenotype (21):
- Hhat (hedgehog acyltransferase): Hhat<tm1Ptch>/Hhat<tm1Ptch> PMID:15075292; Hhat<tm2Ptch>/Hhat<tm2Ptch> PMID:15075292
- Tctn1 (tectonic family member 1): Tctn1<Gt(KST296)Byg>/Tctn1<Gt(KST296)Byg> PMID:16357211
- Arl13b (ADP-ribosylation factor-like 13B): Arl13b<hnn>/Arl13b<hnn> PMID:15755804
- Ift57 (intraflagellar transport 57): Ift57<tm1Dwni>/Ift57<tm1Dwni> PMID:17027958; Ift57<tm2Dwni>/Ift57<tm2Dwni> PMID:17027958
- Tmem107 (transmembrane protein 107): Tmem107<schlei>/Tmem107<schlei> PMID:22698544; Tmem107<tm1Lex>/Tmem107<tm1Lex> PMID:22698544; Tmem107<schlei>/Tmem107<tm1Lex> PMID:22698544
- Shh (sonic hedgehog signaling molecule): Shh<tm1Chg>/Shh<tm1Chg> PMID:11748151
- Gli2 (GLI-Kruppel family member GLI2): Gli2<tm2.1Alj>/Gli2<tm2.1Alj> PMID:11748151; Gli2<tm1Alj>/Gli2<tm2.1Alj> PMID:11748151; Gli2<tm5(GLI3)Alj>/Gli2<tm1Alj> PMID:14723851
- Rpgrip1l (Rpgrip1-like): Rpgrip1l<tm1Urt>/Rpgrip1l<tm1Urt> PMID:17553904
- Cdk20 (cyclin dependent kinase 20): Cdk20<tm1.1Jegg>/Cdk20<tm1.1Jegg> PMID:28817564
- Ift88 (intraflagellar transport 88): Ift88<fxo>/Ift88<fxo> PMID:15755804
- Nodal (nodal growth differentiation factor): Nodal<tm1Mku>/Nodal<tm1.1Mku> PMID:11311163
- Tctn2 (tectonic family member 2): Tctn2<tm1.1Reit>/Tctn2<tm1.1Reit> PMID:21565611
- Stil (Scl/Tal1 interrupting locus): Stil<tm1Mku>/Stil<tm1Mku> PMID:10385121
- Disp1 (dispatched RND transporter family member 1): Disp1<tm1Ptch>/Disp1<tm1Ptch> PMID:12421714
- Ppp1r35 (protein phosphatase 1, regulatory subunit 35): Ppp1r35<tm1.1(KOMP)Vlcg>/Ppp1r35<tm1.1(KOMP)Vlcg> PMID:32628936
- Tctn3 (tectonic family member 3): Tctn3<tm1.2Blnw>/Tctn3<tm1.2Blnw> PMID:28800946
- Intu (inturned planar cell polarity protein): Intu<tm1.2Aliu>/Intu<tm1.2Aliu> PMID:20067783
- nt (no turning deletion region): nt/nt PMID:9466889
- Foxa2 (forkhead box A2): Foxa2<tm1Jrt>/Foxa2<tm1Jrt> PMID:8069909; Foxa2<tm1Dnl>/Foxa2<tm1Dnl> PMID:8069910
- Rbl2 (RB transcriptional corepressor like 2): Rbl2<tm1Mru>/Rbl2<tm1Mru> PMID:9806916
- Itgb8 (integrin beta 8): Itgb8<tm1Lfr>/Itgb8<tm1Lfr> PMID:12050137

Identifier: MP:0000926
Synonyms: absent floorplate
Parent terms: is a abnormal floor plate morphology
